Organism: Homo sapiens
Source: miEAA, miRPathDB GO Biological process mature

microRNAs (9):
hsa-miR-140-5p hsa-miR-451a hsa-miR-138-5p hsa-miR-199b-5p hsa-miR-199a-5p hsa-miR-4763-3p hsa-miR-1207-5p hsa-miR-223-3p hsa-miR-6820-5p

microRNA set: metanephric epithelium development
